Quiescent cells, Breast
Mus musculus, singleCellBase

Papers: SET Domain-Containing Protein 4 Epigenetically Controls Breast Cancer Stem Cell Quiescence
Tissue: Breast

Markers, PMID 31308046 (6):
- Wnt10a (WNT family member 10A)
- Bmp2 (bone morphogenetic protein 2)
- Trp53 (transformation related protein 53)
- Hes1 (hes family bHLH transcription factor 1)
- Tgfbr3 (transforming growth factor, beta receptor III)
- Mki67 (antigen identified by monoclonal antibody Ki 67)
